Organism: Mus musculus
Source: Gene Ontology annotations
Aspect: biological process
Evidence codes: IBA biological aspect of ancestor; IDA direct assay; IEA electronic annotation; IGI genetic interaction; IMP mutant phenotype; ISO sequence orthology

Genes annotated directly (5):
- Zfp57 (zinc finger protein 57): involved in, IGI with Zfp445 PMID:30602440
- Kdm1b (lysine (K)-specific demethylase 1B): acts upstream of or within, IMP (occurs in oocyte) PMID:19727073
- Dnmt3l (DNA methyltransferase 3-like): acts upstream of or within, IMP PMID:16920095
- Zfp445 (zinc finger protein 445): involved in, IDA PMID:30602440; IGI with Zfp57 PMID:30602440; IBA; IEA; 1 more
- Dppa3 (developmental pluripotency-associated 3): involved in, IMP (occurs in embryonic stem cell) PMID:17143267; IMP PMID:21407207; IMP PMID:22722204; IDA (occurs in female germ line stem cell) PMID:35541912; 1 more

GO term: epigenetic programing of female pronucleus
The global programming of epigenetic modifications in the female pronucleus of the newly fertilized zygote. The maternal genome is protected from global DNA demethylation before the first division of the zygote, and instead undergoes passive, replication-dependent demethylation during early embryogenesis, arising from inhibition of the DNA maintenance methyltransferase Dnmt1.
Identifier: GO:0044726
Parent terms: is a epigenetic programming in the zygotic pronuclei
